GO term: cellular response to leukemia inhibitory factor
Species: Canis lupus familiaris
Database: Gene Ontology annotations
Description: Any process that results in a change in state or activity of a cell (in terms of movement, secretion, enzyme production, gene expression, etc.) as a result of a leukemia inhibitory factor stimulus.
Identifier: GO:1990830
Synonyms: cellular response to CDF; cellular response to cholinergic differentiation factor
Parent terms: is a cellular response to cytokine stimulus; is a response to leukemia inhibitory factor
Aspect: biological process
Evidence codes: IEA electronic annotation

Genes annotated directly: involved in, IEA (8):
MIR224, MIR370, MIR324, MIR493, SBNO2, MIR342, MIR455, MIR433

Complexes and other annotated entities (5):
- familiaris (dog) Cfa-Mir-342_pre stem-loop: involved in, IEA
- familiaris (dog) Cfa-Mir-370_pre stem-loop: involved in, IEA
- familiaris (dog) Cfa-Mir-455-v2_pre stem-loop: involved in, IEA
- familiaris (dog) Cfa-Mir-493_pre stem-loop: involved in, IEA
- familiaris (dog) miRNA (ENSCAFG00000022762.2, ENSCAFG00030005983.1, ENSCAFG00040001516.1, ENSCAFG00845004490.1): involved in, IEA
